# anterograde axonal protein transport

Organism: Mus musculus
Source: Gene Ontology annotations
Aspect: biological process
Evidence codes: IEA electronic annotation; IGI genetic interaction; IMP mutant phenotype; ISO sequence orthology; ISS sequence or structural similarity

The directed movement of proteins along microtubules from the cell body toward the cell periphery in nerve cell axons.

Genes annotated directly (8):
- Hspb1 (heat shock protein family B (small) member 1): involved in, ISS; IEA; ISO
- Kif5b (kinesin family member 5B): involved in, ISS; ISO
- Rab27b (RAB27B, member RAS oncogene family): involved in, ISS; ISO; IEA
- Kif5a (kinesin family member 5A): involved in, ISS; ISO
- Mapk8ip3 (mitogen-activated protein kinase 8 interacting protein 3): involved in, IMP PMID:28259553; ISO; IEA
- Dlg2 (discs large MAGUK scaffold protein 2): involved in, IGI with Map1a (occurs in hippocampal neuron; has input Grin2a; occurs in hippocampal neuron; has input Grin2b) PMID:26609151
- Kif5c (kinesin family member 5C): involved in, ISS; IEA
- Map1a (microtubule-associated protein 1 A): involved in, IGI with Dlg2 (occurs in hippocampal neuron; has input Grin2a; occurs in hippocampal neuron; has input Grin2b) PMID:26609151

Further genes annotated to more specific terms (1):
Neto1

Identifier: GO:0099641
Parent terms: is a anterograde axonal transport; is a axo-dendritic protein transport; is a protein localization to presynapse
Child terms with annotated genes: anterograde axonal transport of neurotransmitter receptor complex (1)
